Lymphoma large b-cell
Homo sapiens, miEAA, MNDR precursor

microRNAs (8):
hsa-mir-135b hsa-mir-155 hsa-mir-708 hsa-mir-214 hsa-mir-9-1 hsa-mir-129-2 hsa-mir-31 hsa-mir-146a
